Organism: Drosophila melanogaster
Source: Gene Ontology annotations
Aspect: cellular component
Evidence codes: IBA biological aspect of ancestor

Genes annotated directly: part of, IBA (6):
SNRPG LSm7 CG17768 SmD1 SmD3 Prp31

Further genes annotated to more specific terms (30):
- CG10418 (uncharacterized protein)
- CG11586 (uncharacterized protein)
- CG2021 (uncharacterized protein)
- CG4849 (uncharacterized protein)
- CG6610 (uncharacterized protein)
- CG6686 (uncharacterized protein)
- CG9344 (uncharacterized protein)
- Dim1 (Dim1)
- hoip (hoi-polloi)
- LSm3 (Like Sm 3)
- Prp18 (Prp18)
- Prp3 (Precursor RNA processing 3)
- Prp6 (pre-mRNA processing factor 6)
- SmB (Small ribonucleoprotein particle protein SmB)
- SmD2 (Small ribonucleoprotein particle protein SmD2)
- SmE (Small ribonucleoprotein particle protein SmE)
- snRNA:U4:25F (small nuclear RNA U4 at 25F)
- snRNA:U4:38AB (small nuclear RNA U4 at 38AB)
- snRNA:U4:39B (small nuclear RNA U4 at 39B)
- snRNA:U5:14B (small nuclear RNA U5 at 14B)
- snRNA:U5:23D (small nuclear RNA U5 at 23D)
- snRNA:U5:34A (small nuclear RNA U5 at 34A)
- snRNA:U5:35D (small nuclear RNA U5 at 35D)
- snRNA:U5:38ABa (small nuclear RNA U5 at 38AB a)
- snRNA:U5:38ABb (small nuclear RNA U5 at 38AB b)
- snRNA:U5:63BC (small nuclear RNA U5 at 63BC)
- snRNA:U6:96Aa (small nuclear RNA U6 at 96A a)
- snRNA:U6:96Ab (small nuclear RNA U6 at 96A b)
- snRNA:U6:96Ac (small nuclear RNA U6 at 96A c)
- U4-U6-60K (U4-U6 small nuclear riboprotein factor 60K)

GO term: spliceosomal tri-snRNP complex
A spliceosomal snRNP complex that is formed by the association of the U4/U6 (or U4atac/U6atac) snRNP with the U5 snRNP.
Identifier: GO:0097526
Parent terms: is a spliceosomal snRNP complex
Child terms with annotated genes: U4/U6 x U5 tri-snRNP complex (32)
